raphe nuclei of medulla
Homo sapiens, Harmonizome dataset Allen Brain Atlas Adult Human Brain Tissue Gene Expression Profiles

Set type: tissue
Association: gene-tissue associations by differential expression of gene across tissues
Measurement: gene expression by microarray

High expression (562):
TRH, ODAPH, GATA2, FEV, SLC6A4, TPH2, NDNF, CRYBA2, TMEM87B, HTR1A, MVK, GCH1, GATA3, RGS2, TINAG, HOXD3, FAM225B, GCHFR, PCDHA3, CYP51A1, CCDC141, DDC, CATSPERT, SMC2, FGD5,
SQLE, MYO1A, CAPN12, SBSPON, SLC6A15, EXO1, CPB1, INSIG1, FAM43A, AFDN-DT, AMIGO2, ALDOB, ARHGEF35, RUSC1-AS1, SEC14L4, BMP5, PCDHAC2, HOXA2, CD44, DLK1, ACTC1, FGD3, OR2A9P, EHF, B3GNT8,
KLB, HOXB2, CRIM1, DPYSL5, DPYSL3, RBM11, MAFF, CC2D1B, TCP11L1, LSS, ACAT2, NPNT, LINC02381, SNORC, MSMO1, KCNS3, SAMD4A, PDE11A, HSD17B7, THBS1, HOXB3, HOXA3, NPCDR1, NDUFAF3, KRTAP5-8,
SERPINA1, FHIP2B, USH1C, LMX1B, DYNC1H1, ADGRF1, ADCYAP1, IMPG2, TMEM97, DYNLT3, SCCPDH, CLCN6, DHCR24, GRB10, CUBN, FDFT1, ARHGAP24, KLF7, EEA1, HTR1D, CGB5, ZNF683, HOXA4, CYP3A7, ANKRD18A,
SLC9B2, FHOD3, GLTPD2, DST, MFNG, LUM, NAT10, PTGES, INVS, UBE2Q2, HOXD1, UTS2, NCR2, GABRE, INTS13, MIR100HG, CABCOCO1, CTTN, DHRS2, TNFRSF19, SNX31, SLC25A29, YBX3, MYBL1, PLK3,
FAM225A, EPDR1, SGSM1, TLL2, AQP1, PLEKHG4B, IRX2, PRPH, ACER3, EME2, HOXB4, HCRTR1, SCD, ABCA17P, ANKRD50, GPN1, VCP, ZNF646, VAT1, SHOX2, KLHL21, SSR1, LINC01554, CCDC17, PTPRH,
DHCR7, STON1, SCGB1D1, WWTR1, CPEB1, RIOX2, PDGFA, SLC18A2, CRCT1, BLID, NIPSNAP3A, CHODL, THSD7B, MS4A7, CASD1, HSD17B7P2, SLFN5, TMEM255A, INGX, AGTPBP1, SWT1, CD99, GPC5, TUBA1B, SLC22A13,
DIRC1, HOXA5, TBC1D15, MAB21L2, HTR1B, TTN, EXOC1, GLRA2, NRAS, FDPS, RNF149, PCED1B, SPACA3, LOC90246, KPNB1, OCRL, CHRM4, SLC22A4, ASPG, ADGRD2, CRISPLD1, HSPA4, FAM3B, EPHA5-AS1, TXNIP,
POLR3G, RASA1, RGMB, DNAAF9, SLC17A8, LGALS1, PDCD6IP, GABRQ, SERPINB8, MAN1B1-DT, DUSP22, SAMD3, PICSAR, ZWILCH, ABHD5, HOXB6, HSPA9, NKX2-2, PPIP5K2, FLJ12825, DNAAF19, KCNQ1OT1, JPT2, COL18A1, CHD6,
GFAP, CP, PRSS23, DACH1, SCRN1, KCNC4, SRP14, ELOVL6, RAB7B, TTC4, ARHGAP42, H1-6, CALCR, PEA15, PTGES3, TSPAN19, ESYT1, S100A10, DEFB123, CEP170P1, HCRTR2, IMPDH2, FANCL, OR2A20P, MFSD6,
KATNAL1, MAOB, CCNB3, TMEM117, HMGCS1, APLNR, TPGS2, SGPL1, BAALC-AS2, ZNF471, OR9A2, GLYATL1, DDX43, CLEC18B, TNFSF14, CPD, GLIPR2, GJA8, TAL2, LOC646890, CNGA3, TUBB2B, KCTD7, TNFRSF21, TAC1,
PRSS12, KCNQ1DN, SGCD, PTPRM, TJP2, TRIM2, OCIAD1, HSPB1, SFN, MYLK, ABCA6, RIGI, SAMD11, NSUN6, HS3ST5, MGC24103, CDH7, KCNE4, INPP5K, CAPS, CRACD, FAR1, MDFIC, CPOX, RRN3P2,
PRR15, TRAM1, PRDM5, AKAP6, SHC4, AGPAT4, MTTP, GPX3, RSPO4, NLN, CALM2, CHST6, FOXA2, MYOM1, MYH11, CPS1, RCCD1, PBLD, KRTAP19-2, RNF19B, PFDN2, PCSK4, SKAP1, CD48, SLC16A3,
MTHFD2, MMAB, PGPEP1, TRIM58, HUWE1, CERS1, SEC31A, PAFAH1B2, NMB, PSMD5, PLCXD3, NRBP2, LOC100131170, SNX19, SKAP2, FIRRE, GPR132, AR, GPD1, NXPH2, ADAM33, LOC100130331, MSN, IL7R, CHADL,
C1QBP, MAST2, TUBA1C, LRRC46, SH3KBP1, IRAK1, STARD8, GPC3, CCDC127, HOXA7, ACLY, SC5D, SDK2, PFKFB4, SIGIRR, NFASC, MBP, NGB, AEBP1, ARPIN, NDST4, GPR176, CFAP144P1, GRHL3, HSPB8,
CSNK1G3, CYB5R3, F5, PRELID3A, KCNK17, LOC729088, ARSI, SOD1, PDGFD, PTGER4, FAM174B, CELF6, RGPD8, ZCCHC17, ZNF474, CPS1-IT1, UCHL1, CRYL1, DYNLRB1, APH1B, HK2, CLCN3, PDLIM4, SMIM10, SPPL2C,
FADS2, NFE2L1, MTMR4, USP35, LINC00847, TPPP3, CAST, LOC645195, CSNK1D, GBP2, ST6GALNAC3, QSOX1, CIMIP2A, CD300C, ZNF735, HINT3, SP140, ARL17B, LRRC10, TTC29, RGS1, LINC01061, LOC100240734, PTPRU, DTX4,
DNTTIP2, TRIM34, TALDO1, YBX2, ADAM21, FLNC, CD2, PTPN20, NRSN1, FAN1, CHRFAM7A, MMP14, SEMA4D, ZEB2, LDLR, TMEM139, CYTIP, GALNT15, FYCO1, LOC100240735, SECISBP2L, CTSV, DYRK4, ACYP1, LPAR4,
MAPRE1, ZNF503, SLC66A3, NCOA7, TMEM114, CASS4, FAM13C, IL27, CD55, ST13P18, TMEM120A, IL17RD, EPCIP, ZC4H2, FAM199X, TRMT112, KIF21A, MYADM, LRRN1, AVEN, RASGEF1B, SLC25A1, IRX4, SLC6A16, GLRX3,
STBD1, STARD4, CPEB2, MRAP, FBXO43, CD47, CRKL, WNT2, NADSYN1, LBH, RCAN1, MAFIP, ADAMTS1, DMRTC2, POU2AF1, CCNI2, PACS2, KLRB1, ARHGAP12, RTBDN, HEATR5A, CFAP119, PFKFB3, OR5T3, SYNJ2,
AFDN, APOL2, USP17L8, PLIN3, NUB1, AP1M1, TTLL7, CPAMD8, XRCC5, KCTD10, RIPK2, LRRFIP2, FBXL19-AS1, TRAK2, OLFM2, WDR1, NCOA4, KRABD4, CHI3L2, GZMA, CBR4, DNHD1, SIGLEC10, STX12, CCR3,
HBE1, OR1D2, SPTLC2, REEP1, S100A2, VRK2, NAGS, LINC-PINT, ITGB1, CYP4F12, AK7, STMN2, SLC10A4, COTL1, C19orf18, TTLL5, RANBP17, IDH1, DBI, LOC79160, ABCC1, MMS22L, RAB3B, TBX19, TEKT4P2,
TUBB3, HMSD, UBE3C, MAP4, TTC7A, ARHGAP21, PLEKHM3, GADD45B, CEACAM16, LGALS4, CBX1, AHNAK2

Low expression (512):
ADORA2B, VPS25, PPP1R1B, HSD17B6, MRPS24, SAT2, LYPLA2P1, PPT2, TNNT1, ZNF302, ACTR3BP2, METTL2B, COA1, NT5C3B, COMMD7, TRIB2, SYNPR, EPHA4, DHX32, TIAM2, ABCB9, ASPH, ERGIC2, TLE1, MARCHF9,
MYO16, BLOC1S4, KIT, SUV39H2, RIDA, RGL2, MAPK14, FZD8, POLR1C, GALNT18, RGS7, C7orf57, TMEM177, CCDC28B, ACOT2, HEMK1, MRPS30, JTB, ZNF32, EPHB1, PPA2, NAT14, TLCD3A, RTN4RL1, ARL3,
GTF3C1, POLR1E, COQ3, PBX1, SLC2A12, MIOS, CLDN10, LIN7A, DLGAP3, IMP3, ZNF564, KLHL23, TFIP11, SF3A1, ANAPC2, KHDC1, EXOSC5, MRPS2, BUB1B, ZKSCAN5, PRMT8, TMEM216, CLPP, PPARGC1A, TNFSF12,
CENPV, ETV1, SF3A3, TXNRD2, ZNF143, DLK2, FHIP2A, SPHKAP, ARL14EP, NDST2, PDGFRL, DNPEP, GALNT14, DECR1, AMT, RNF8, ZNF420, SLC18B1, CTU2, EIF2S1, SFXN5, CTNNBL1, ISL1, PCK2, RNF6,
SEC14L1, SEL1L3, SLC25A5-AS1, DCAF10, SDCCAG8, MERTK, LOC728637, SLC16A14, COQ10A, ETFA, GTF2E2, YAE1, DNAL4, EEF1AKMT2, ZNF180, CAPN14, TMED1, ERICH2, EED, KHDC1L, MPG, POLR1B, BAP1, GABBR1, NUP133,
SDF2, ZNF830, THAP11, CTDSPL2, ALDH1L1, CRYM, NR1H3, MLST8, ZNF770, AFTPH, ZNF48, SLAIN2, OPCML, FAM185A, PURB, TIAM1, ACSF3, YWHAH-AS1, CDKL3, SP5, MIR9-2HG, ADAT2, SLITRK3, ASB3, EIF3E,
ATP5PF, MRPL39, F2, CNOT8, L2HGDH, C15orf61, KDM8, IL17RC, HDHD5, FZD1, TRAPPC11, TRIM25, CLMB, BCKDHA, SRRD, MARCHF5, ZNF230, LAMB1, ZNF639, CDK5RAP1, KCND3, CRIP3, TYW2, RMND5B, NFKBIL1,
PIGX, FARS2, TAF9, SRR, SULT1A4, RAB34, DPY19L2P3, RITA1, MAF1, PLK5, HPCA, KYAT1, LGALS3, PPM1B, LARS2, MAPK4, AMIGO1, HELQ, HSPA14, FBXW9, ACTR5, C12orf57, RNASEH2B, RGP1, COQ9,
BOLA1, MGAT4A, UQCR10, BCL7A, RAB11FIP3, TMEM203, PHF21B, NDUFS3, CHST7, SLC24A3, WDR24, METTL13, AKAP8, PSMA7, PDCD2, RPL7L1, ZNF23, AIFM3, ANKRD26, RETREG3, CREG1, IFI6, APH1A, TRIB1, ZNF232,
OMP, MCC, ZIK1, GDPD1, LOC440180, CRLS1, ZNF329, TXNDC12, ZNG1E, FBXO45, ATG101, ITPR1, AKIP1, PDXP, ARSJ, TAF1C, ZNF346, ZNF780B, NDP, MTFMT, LOC400684, CACNG7, B4GALT3, ICAM3, GEMIN2,
RNFT1, GRIA2, EMC8, UQCRFS1, RSPRY1, TMEM223, KLHL22, ATP23, UTP18, R3HDM4, SRSF8, ACSS1, ARL5A, TMEM161A, SPATA31C1, PTCHD4, HINFP, CA11, RFC2, NUP35, NR2F1-AS1, MRPL45, COX8A, VSTM2L, CYAT1,
LOC100128361, PARGP1, ACBD6, TRAP1, DMAC1, CYP1B1, TRAPPC8, HOOK2, CACNG8, MMP23A, DZIP1, RAMP1, STRIP2, NABP2, KIAA1549L, POLD2, NLGN1, NUDT16L1, EVPL, RPUSD2, USP21, MRPL34, CHTF8, TMEM14B, C1QTNF2,
SLC41A1, GNL1, H1-10, KBTBD8, GRM1, MAGI2, CUL1, POLR3GL, INPP4B, LINC00900, CDC26, ZNHIT3, TMEM108, PRKAB1, CHD8, ST20-AS1, MTRES1, ZNF436, CA4, CHCHD1, BACC1, TOMM7, KMT5B, RPUSD1, CDC7,
BRWD3, NPPC, ZNF627, PGM2, RYK, GLE1, FMR1, TRAF3IP2-AS1, TGFBRAP1, TM9SF2, COQ8B, ZNF385D, LRFN3, CTSH, ZNF239, RLIG1, PCDHB11, UFC1, ZNF782, PTEN, USP46, RPUSD4, HNRNPD, CTBP2P5, ZNF671,
EDN1, UBAC1, CTDSPL, DSE, TRA2B, NUP85, LOC100288570, ZNF200, TSSC4, ZNRF3, PANK4, CDC123, SOX1, ZNF473, CACNB4, CNNM1, TMEM9B, WRAP53, VRK3, PTHLH, DALRD3, MAP10, SLITRK4, UBE3B, LAGE3,
RNF40, SOX4, TSLIG1, RFC4, ASTE1, ZNF266, SLC6A1, C18ORF21, PTTG3P, C11orf68, SCAF8, TPM1, RAVER2, NDUFS6, ING3, ZNF343, OVCA2, MEIS3, CGGBP1, ABHD8, POP5, SLC16A2, TDG, SNF8, TDP2,
PPP4R3B, METTL6, B3GALT1, TSEN2, RNF145, DBH, DTX1, ALYREF, NR2F6, TFCP2, ABHD2, ANGPTL1, CTNNB1, ABI1, PABPN1, DEGS2, PPP2R2D, LY6E, PEX7, HEXIM2, MRPL16, LETMD1, RSAD1, ZNF79, FAM30A,
MBD3, COX7A2, PHAX, ZNF876P, MED20, PRKCG, SIAH3, ITGAE, ZGRF1, SCLT1, MYNN, USP46-DT, ZBED8L, KMT2D, ETHE1, PGAP3, ST6GALNAC6, PNO1, CNTFR, ZNF653, TRIM32, LRWD1, UTP3, NEURL2, NKIRAS2,
PTGES2, METTL23, RORA, UBL4B, ANKRD49, TIMM17B, DECR2, CHAMP1, PSMB8, THSD1, DHDH, PWARSN, H2AZ1, CIBAR1, FH, RMDN2, DCTN6, TTI2, SMIM19, TPCN2, AGL, NDUFAF6, EGLN2, COA6, SF3B1,
CACNA1D, MED21, MAPKAPK5, MLYCD, CBFA2T3, SEC22A, PDCD6, OTUD3, BMAL1, TOMM6, ZNF248, ZNF793, NEU1, LINS1, CD302, SULT1A2, INPP5J, PDK2, RPP14, SLC13A5, STK11, SH2B1, ZBTB6, INSM1, PHOSPHO2,
LMTK3, RGS19, UBXN11, FLAD1, ZNF398, MALT1, TIMM9, THTPA, ANAPC4, TDP1, HSD17B1, LOC440792
